# TG(20:5(5Z,8Z,11Z,14Z,17Z)/18:1(9Z)/o-18:0)

Organism: Homo sapiens
Source: Harmonizome dataset HMDB Metabolites of Enzymes
Set type: metabolite
Association: protein-metabolite associations by manual literature curation
Measurement: association by literature curation

Genes (34):
APOA1, APOA4, APOA5, APOB, APOC3, APOE, CD36, CEL, CES1, CETP, CPT1A, CPT1B, CPT2, DGAT1, DGAT2, LIPA, LIPC, LIPE, LIPF, LIPG, LPL, MGLL, MOGAT1, MOGAT2, MOGAT3,
MTTP, P4HB, PLB1, PNLIP, PNLIPRP1, PNLIPRP2, PNPLA3, PNPLA4, SLC27A1

Link: http://www.hmdb.ca/metabolites/HMDB55728
